GO term: UDP-glucose 4-epimerase activity
Species: Bos taurus
Database: Gene Ontology annotations
Description: Catalysis of the reaction: UDP-glucose = UDP-galactose.
Identifier: GO:0003978
Parent terms: is a racemase and epimerase activity, acting on carbohydrates and derivatives
Aspect: molecular function
Evidence codes: IBA biological aspect of ancestor; IEA electronic annotation

Genes annotated directly (1):
- GALE (UDP-galactose-4-epimerase): enables, IEA; IBA
